Organism: Sus scrofa
Source: Gene Ontology annotations
Aspect: biological process
Evidence codes: IEA electronic annotation

Genes annotated directly (2):
- ID3 (inhibitor of DNA binding 3): involved in, IEA
- SOX9 (SRY-box transcription factor 9): involved in, IEA

Further genes annotated to more specific terms (2):
- PPP1R35 (protein phosphatase 1 regulatory subunit 35)
- CRB2 (crumbs cell polarity complex component 2)

GO term: notochord development
The process whose specific outcome is the progression of the notochord over time, from its formation to the mature structure. The notochord is a mesoderm-derived structure located ventral of the developing nerve cord. In vertebrates, the notochord serves as a core around which other mesodermal cells form the vertebrae. In the most primitive chordates, which lack vertebrae, the notochord persists as a substitute for a vertebral column.
Identifier: GO:0030903
Parent terms: is a embryonic organ development
Child terms with annotated genes: notochord morphogenesis (2)
